Organism: Candidozyma auris
Source: Gene Ontology annotations
Aspect: molecular function
Evidence codes: IEA electronic annotation

Genes annotated directly (3):
- B9J08_004867: enables, IEA
- CJI97_004584: enables, IEA
- CJI97_004585: enables, IEA

GO term: RNA ligase (ATP) activity
Catalysis of the reaction: ATP + (ribonucleotide)n-3'-hydroxyl + 5'-phospho-(ribonucleotide)m = (ribonucleotide)n+m + AMP + diphosphate.
Identifier: GO:0003972
Parent terms: is a RNA ligase activity
